activin receptor signaling pathway
Macaca mulatta, Gene Ontology annotations

The series of molecular signals initiated by an extracellular ligand binding to an activin receptor on the surface of a target cell, and ending with the regulation of a downstream cellular process, e.g. transcription.

Identifier: GO:0032924
Synonyms: activin receptor signalling pathway
Parent terms: is a transforming growth factor beta receptor superfamily signaling pathway
Child terms with annotated genes: nodal signaling pathway (9)
Aspect: biological process
Evidence codes: IBA biological aspect of ancestor; IEA electronic annotation; ISS sequence or structural similarity

Genes annotated directly (7):
- ACVR1B (activin A receptor type 1B): involved in, IEA; IBA
- ACVR1C (activin A receptor type 1C): involved in, IBA
- ACVR2B (activin A receptor type 2B): involved in, IEA; IBA
- SMAD2 (SMAD family member 2): involved in, IBA; IEA
- SMAD3 (SMAD family member 3): involved in, IBA; IEA
- TGFBR1 (transforming growth factor beta receptor 1): involved in, IBA; ISS
- TGFBR2 (transforming growth factor beta receptor 2): involved in, IBA

Genes annotated directly: involved in, IEA (10):
GDF11, GDF6, INHBA, BMP10, HJV, GDF7, ACVR1, ACVR2A, INHBB, GDF2

Further genes annotated to more specific terms (5):
CFC1, CITED2, CRIPTO, NODAL, NOG
